Disease: Meier-Gorlin syndrome 4
Species: Danio rerio
Database: Alliance of Genome Resources disease annotations
Description: A Meier-Gorlin syndrome that has material basis in homozygous or compound heterozygous mutation in the CDT1 gene on chromosome 16q24.
Identifier: DOID:0080515
Synonyms: CDT1-RELATED CONDITION; MGORS4
Parent terms: is a autosomal recessive disease; is a Meier-Gorlin syndrome
Evidence codes: IEA electronic annotation

Associated genes (1):
- cdt1 (chromatin licensing and DNA replication factor 1): implicated via orthology, IEA based on CDT1 (Hsa)
